NCI-H889
Homo sapiens, Harmonizome dataset Klijn et al., Nat. Biotechnol., 2015 Cell Line Gene Expression Profiles

Human small cell lung cancer cell line, established from a 69 years old caucasian female, derived from the lymph node, stage E carcinoma. (BRENDA Tissue and Enzyme Source Ontology, BTO_0005667)

Set type: cell line
Association: gene-cell line associations by differential expression of gene across cell lines
Measurement: gene expression by RNA-seq

High expression (1644):
ANKRD19P, WDR19, AKIRIN1, NPPA, CABP7, MZF1, GNRH2, NOA1, NPPA-AS1, CACNA1A, CCDC61, ZMAT5, SERGEF, RRAGC, GNPDA2, STXBP5-AS1, ZNF3, GJA9, HSPA1L, PIAS2, JUND, GCH1, DNAJB1, HSPA6, DGCR8,
MAP1S, SGTA, SLC25A29, GJA9-MYCBP, UNC13B, MYCBP, UBALD1, ACYP1, RHBDL1, EXTL3, CDK5R1, POLRMT, TIGD3, RFX2, PNKP, NCBP1, RNF138, ZNF397, DUSP8, RPS6KL1, REM2, ARVCF, NDUFS5, CBX8, TRIM9,
CIPC, PPAT, RNF126, POLR2B, FZR1, RAB40C, RPL17-C18orf32, MOAP1, UNG, HSPA1B, SPPL2B, PPIL6, ZNF24, SDR39U1, CIRBP, JUN, HSPA1A, CABIN1, ZNF784, BRSK1, TENT4A, CENPBD2P, USP27X, PPIE, ZNF324,
ZNF324B, GRIK1, EP400P1, SMAD4, HINT2, TLE6, SNORD58B, FSCN2, FAM161A, RNF38, PIP4P1, IRF2BP1, KLF16, DOC2A, CLASRP, CCDC40, ZNF419, MNS1, PTOV1-AS1, PKN1, TTC28-AS1, ZNF783, RAB3IP, ADGRL1, ADSS1,
OTULINL, UBXN6, MTMR3, PAICS, GAREM1, CNKSR3, ATF3, RANBP3, DCUN1D4, MIR1306, CDK8, LOC730098, DDX11, ERO1B, ZNF562, SLC25A25, LOC399491, ZBTB45, ZNF543, TRIT1, MEGF11, LZTFL1, SGCB, PGAM2, FHIP1B,
SNORD14E, TLE5, KLHL41, GDAP1, SPATA6L, FEM1A, SRP72, RTBDN, RLF, RIOX1, RHBDD2, SNW1, CFAP184, ZNF773, PAXBP1-AS1, CYTH2, SAXO2, ZFP69, MARCHF9, DTNB, DNAL1, R3HDM4, XRCC1, BAIAP3, CFAP43,
RPL36, CPNE7, HSPB1, MIF-AS1, VCPKMT, RGL3, ETS2, DHPS, MIF, SRF, TMEM8B, LSM14B, MBD3, ADNP2, RAB3A, GNG4, TRMT2A, HSF4, GOLGA8A, PAXIP1-DT, PHF2, POLI, C19orf73, KDM3A, DRC12,
MBD1, ABHD8, ZNF496, MTND2P28, DYRK2, ZNF598, C18orf32, NPDC1, C9orf72, SRRM5, SHANK3, DDX51, ZNF473, ZNF576, SELENOW, RPL17, SPECC1L, DEDD2, EXO5, SF3A2, PPP2CB, RAB12, MIR637, YJU2B, HDHD2,
FIP1L1, ZNF180, KMT5C, TXNL1, MAPT, ZNF83, PRSS53, MAP2K7, ZNF554, THAP7, ZNF513, MYCL, SPAG8, SF3A1, RIC8B, SNORD14D, SLC30A9, LOC145837, SPATA2L, NOS1AP, LOC100293704, MED25, ZBTB21, ZNF317, MARCHF6,
CHIC2, ZACN, RTL6, RUNDC3B, ATP8B5P, MAK, ZMYM2, C22orf39, ZNF428, MIER2, ESS2, CAMK2N2, HDHD5, RAB11B, FAM219A, GUSBP11, TTC16, RHOT2, CFAP119, GALR2, AGBL2, WDR90, LRRC37B, OTUD7B, CCDC24,
SCG5, GET1, RPS28, SUSD6, PKD1L3, LOC100507373, FAM222A, WDR24, ESPN, LOC100506985, RALGDS, FABP5, KIF24, METTL26, LINC00667, E4F1, PKIB, DMPK, TTC3, EXOC3L1, CLUHP3, ZCCHC2, PPIP5K1, YDJC, INO80E,
GOLGA8B, TBC1D17, PKNOX1, MAPRE2, MADD, GNAZ, DNAJC5, AP4M1, AKAP8L, SF1, CASD1, PAXBP1, CXXC1, ZNF396, PPFIA3, PRDM15, PYGM, TMEM86B, C19orf44, RGS16, LRRC8B, MAPK8IP1, KDM1B, ZNF708, CHERP,
RBM38, NFX1, WDR6, CCDC154, UBR7, CEBPG, SNORD14C, WASHC1, PAN2, IQCC, LOC493754, PRPF40B, EFHC1, KLHL9, LRP2BP, ZNF77, NARS1, FLJ22184, ANKRD53, TXLNA, RCAN3, SNORD32A, VLDLR, DNALI1, CAMK2B,
MCPH1, ZNF446, LEMD3, C1orf226, LOC100652894, PTP4A3, MIAT, TNPO2, SRPK3, IQCN, ZBTB10, CPEB3, SPEN-AS1, CA9, SEC11C, IRGQ, BCL7B, USP36, ZNF580, CRY1, LOC100291105, PMAIP1, VAV2, SYT7, DEAF1,
NUP62, TOPORS, LOC155060, HOXB3, ZMYND19, BMP8B, STRN4, SRRT, EPOR, DRD4, DUS3L, RNF34, AGPAT5, STXBP5, NT5DC3, NELFA, PKD1, PNCK, KCNIP2, UBE2K, MMP11, CTXN1, NOL6, LIMCH1, MYL6B,
ZNF263, BAIAP2L1, LTK, PHF13, HCFC2, NCAPH2, BAG1, ZNF282, ZNF398, MBIP, ZFAND1, HAUS1, CACNB2, PHF8, USP20, MAPK15, CFAP210, CDC34, RFC5, URB2, MIR2277, GNA11, ZNF721, CC2D1A, C19orf48P,
C1QL3, SMAD2, PSIP1, HOOK2, HSF2, IFT74, ZNF48, A1BG, MTMR7, PRELID3A, CEP41, SNORD37, TSPYL2, ATP2A3, AKR1A1, GTPBP2, PI4KA, NAPB, WSB2, ZNF264, RPL9, KANK3, BRWD1, HNRNPA1, TMX4,
CEP68, CCAR2, ZNF740, CIC, ZNF653, ZNF367, C2orf81, ZNF483, SMKR1, CCNL1, MIR25, TMEM121B, MAST1, B9D2, CCDC28B, ODAD1, ACVR1C, CBFA2T2, KRI1, PPP1R10, IGFBP2, CCDC157, FAM216A, ZNF865, LZTS3,
DPY19L2P2, NR2C2AP, PNMA1, RFX3, TMEM209, TRMT10B, MIR106B, ZC3H14, DTX3, DGCR2, CRYZL1, KXD1, B4GALNT4, REPIN1, EMC9, CHRD, ZNF302, SEPTIN5, LOC100653137, CCT6A2P, UBE2R2, CDH23, EXOSC5, LOC100288162, SLC46A1,
TBC1D30, DLX2, PXYLP1, FOXJ3, ZBTB12, AACS, CATSPERG, VWA5B2, C12orf76, CHRNA3, ODAD4, ZNF550, RBPJ, VMAC, INPPL1, CCNL2, CCDC88C, MYADM, PRKCH, ALKBH7, CSNK1G2, MIR93, KCNH4, TMEM145, NFKBIL1,
ALKBH2, CEP89, ULK1, RGS2, BAG5, ABLIM2, MYO19, STMN3, USP15, ANKS6, ZSCAN30, AGAP3, RLIG1, MNT, MIR4750, CHRM4, ZNF254, FOXK2, CFAP157, PSD, RPP21, TXNDC16, TGFBR3, ONECUT2, AFTPH,
TMEM14A, FADS1, NTHL1, MEPCE, SARM1, KLHL12, ENTPD3, KDSR, KCNAB3, DLX1, FBXO21, CD47, SNHG19, VCF1, MIR4741, PER3, TRIM68, RCL1, PLA2G4B, ARB2A, RBBP8, REC8, SPATA17, CEP131, EPHA10,
SIRAL2, INAFM1, PDE6B, FOXP4, LINC01003, ARHGAP33, ENO2, DLL4, TUBA1A, SMG7-AS1, MLLT3, AK3, RPRD1A, LOC100506548, CRACD, HNRNPUL1, ABCA3, BRD4, MIA3, TUBA8, ZNF227, PLPP6, CIART, SEPT5-GP1BB, BRD1,
AASDH, TRIM35, OCIAD2, ZNF480, GBA2, COQ10A, SMARCB1, ELP2, ZNF414, DYRK1A, DHRS13, IER3IP1, FMC1, ZNF862, SINHCAF, SPSB3, EWSR1, MPND, RNMT, LOC283335, MLLT6, SNORA29, TMEM259, LOC100508329, SLC25A42,
TMUB1, TMOD2, TUBGCP6, KCNH3, VPS26B, PLEKHJ1, NR2F1, ZNF358, ANO9, SYNJ1, CAMTA1, VEGFB, ZNF812P, MTMR9LP, ZNF516, SNORD58A, RNASEH2A, KIF9, SIRT2, FBXL8, CFAP69, INTS10, COXFA4L2, ADNP, ATP2C1,
GRIN3A, RRP1, SLC2A11, NAXE, PCP2, ZNF766, USP18, MXD4, THAP7-AS1, LOC100131691, KIFC2, NAA25, ZNF558, NT5M, HLCS, SUGP2, KIAA0232, ZNF764, XRCC3, GRIP1, DERL3, RNF6, HOOK1, ZBTB5, PKD1P1,
KLC1, RPS27, AP3M2, ZNF510, LSM7, TPD52, CCDC9, TZMP1, SRCIN1, LINC00910, STXBP5L, CFAP298, RUNDC1, CCDC106, SNHG7, IFT57, ZNF155, KDM4C, MAU2, DDIT3, BRD10, WLS, CIMAP1B, PLIN5, RPS4X,
RSRC2, CFAP70, SNAPC4, STAB1, LOC100630918, OCEL1, GPRASP1, GSDMA, DNAAF2, TMEM222, SNHG6, ZNF205, ZMYM3, SAAL1, CERS4, RRAGA, MATCAP1, ZNF34, SCUBE3, MAP3K10, RANBP6, FRS3, CSRNP2, RAB30, ATG9B,
ZNF266, PTENP1, LOC642423, HES6, CDK3, SGF29, KNTC1, PBX4, RAB36, GDI1, PCMTD2, CACNA1H, MED12L, KCTD13, SLC67A2, FAM161B, RSBN1, ATAD3C, LIG1, CCDC183, IZUMO4, DDC, DCAF10, ZNF853, ZNF112,
TNFRSF11A, EP400, UPF1, C1QTNF3, SHISAL2B, ACAP3, LETMD1, ZNF584, CCP110, RPLP0, ZNF775, SBK1, CAMKK2, ARK2N, RGL4, KIF13B, ATG4D, APBB2, PDLIM2, CHEK2, NDUFV3, RASD1, MORC3, RAB40B, CPSF4,
WDR54, ESYT1, FBXO46, RPL23AP53, ZNF787, LOC440300, LONRF1, SNORA8, DGKE, KDM6B, CBS, RELCH, LOC143666, MLH3, PLEKHG4B, HPSE, POLR1E, EFR3B, EML5, ZNF713, ZNF770, LDLRAD1, CHD7, SPTBN4, C17orf58,
KCNIP2-AS1, JMJD7-PLA2G4B, LOC730101, DISP1, ZBTB22, ELAVL1, CORO7-PAM16, ZC2HC1C, DYM, ZNF571, MIR943, CLUL1, ZFAS1, ZNF574, RAB2B, EIF4A2, RFC2, MAT2A, PODXL2, ZNF8, GABPB1-IT1, MT-TF, RNF4, CFAP57, SNORD94,
PCM1, SLC9A3-OT1, KCNH2, CELF1, NPHP4, RPS6KA5, KMT2C, ENKD1, RTL10, NR1D1, AMN1, CDC37L1, LOC389765, INTS11, ZNF506, ZNF134, GSTA4, FOS, GOLGA2P7, SYNGR3, SNAPC3, ZNF875, PRR12, MRPL57, ZNF420,
GNL1, ZSCAN22, XAB2, EMID1, ZNF672, PIM3, DCDC2B, LOC100508782, MAP1LC3A, BRD2, USP30, HOXB9, ADAMTSL4, SNORD59A, ADAM22, MTMR9, PRDM4, IL17RB, GPATCH2L, ZNF121, IRF2BPL, FUZ, ZNF551, NME3, PHF1,
PAIP2B, SOAT2, RAD23A, EXOC1, C18ORF21, CIRBP-AS1, UBA2, CORO7, MKNK2, ATP2A2, COLQ, TADA2A, MEX3C, ARHGEF9, H19, IFT140, SYT11, TRIM39-RPP21, ZNF557, ZNHIT2, P4HTM, PRPF39, CELF3, BRICD5, CRKL,
PNPLA8, IMPACT, MRPL34, C17orf100, TUBB2B, HSCB, ZNF304, MARCHF5, RYR3, PGPEP1, HAUS5, ZNF579, CAMSAP1, CASZ1, DLL3, CCNB1IP1, LOC391322, LOC728730, SUGP1, P2RY11, MSANTD4, NUP58, KATNAL2, DNAJB9, LOC401127,
ARMC5, FOXP1, QSOX2, ZNF10, REV3L, BRAP, ZCCHC8, DALRD3, ANKRD24, BCKDHA, BRME1, MT-TL1, PCBP2, IKZF4, SLC29A4, BMP8A, TLE2, TIGD7, GZF1, ZNF181, TMEM184A, IFT81, VASH1, NARF, PACRGL,
RHPN1, EEIG1, HDAC10, ICA1, LOC100129484, LRP5L, HSD11B1L, DCAF5, PPP5C, LMAN1, PUSL1, GRPEL2, ZNF497, EPB41, DPH7, WHR1, CHAF1A, ZNF146, INSR, CEP72, ZNF136, ELAC1, CDKN2D, DYNC2LI1, MEAF6,
PARD6G-AS1, CDS2, SSBP4, ABTB1, RHOB, RN7SL2, TMEM39B, SPATA2, DDTL, SCG2, FUT1, CCDC171, SCFD2, DDT, MCM7, MTSS1, AUTS2, SELENOO, UNC79, FBXL15, CNOT7, CCNB3, ZNF195, RNPS1, RPL18,
FBXO25, FIZ1, CD320, B4GALT2, RSPH4A, CAND2, MTRFR, MLST8, TRIM36, TBCB, TESK1, TOMM5, EID2B, STX1A, OSCP1, SPTB, TMX3, PTCD1, SLCO3A1, PPP4R3A, CNOT3, STAT5A, CSAD, CTU1, MTERF2,
PITHD1, C1QTNF3-AMACR, POLR1C, ACTR1B, ZNF532, UBE2M, TSSK2, YPEL1, CHAC1, GAB2, CCDC191, LOC100506730, PTOV1, MIR3618, PNPLA7, GCGR, GAMT, SYNGAP1, ECT2L, SOCS7, AMACR, SMPD3, BICRA, AURKC, ZNF395,
MBD6, RUNDC3A, TP73, MT-CO1, RIMKLA, PRPH, FAM228B, ZNF417, MLF1, ZNF547, NRCAM, DNAJC14, PIDD1, FAM13A-AS1, ZFP30, TIGD5, LINC00957, ING3, ANKRD65, MAPK8IP2, ZNF416, SNORA20, MAPRE3, LRRC56, GLB1L2,
SEH1L, MEST, PRKAB1, SUN1, PHTF1, SNX16, MAK16, PDIK1L, VEZF1, GARIN5A, LYSMD2, RNF11, SERINC4, KLHL22, MASP2, PNPLA2, DCAF12, DNAH7, SPATA31H1, RPL18A, TTLL5, ADM2, SCO2, MST1P2, GNAO1,
CCDC57, FOXO6, CTIF, FAM13A, EMC10, KLF11, SEPTIN3, PPAN-P2RY11, ARHGEF25, TMEM91, KDM4B, RRN3, ZXDC, TMEM70, WIZ, PIAS4, DRC1, PPP1R35, YLPM1, LOC100652972, STAB2, FBXL22, CPT1C, BNIP3, GPR137C,
ATP6V0A2, PRKCSH, ISYNA1, SYCE1L, DNMT1, RNF187, CLTCL1, ADCY5, CNIH2, ZNF620, WRN, VPS4B, PPP1R3E, DAPK3, SARAF, CCDC30, RIOK3, LMNTD2, ZBTB1, TMEM18, REXO1, CDT1, SCAMP5, TIMELESS, ANKH,
ZDHHC23, HIRA, RMND5A, NXF1, TFEB, LOC646778, MGA, LINC01128, VGF, EXOC3, KLHDC9, HAUS6, NUB1, SESTD1, FAAP100, SNORD88B, WEE1, CCNE2, DNAJB5, MLXIP, DXO, BUD31, PAXX, MED26, MIR4453HG,
B3GNT5, LOC692247, PHF12, IMPA1, NPIPA1, CEACAM19, PLA2G6, UNC13A, BRD9, LIN7B, REV1, LOC171391, LGALSL, QTRT1, TAPT1, SNORD15A, PSD3, RPL41, ZNF805, SAMD10, RAB11B-AS1, POLE, DOCK3, SLC2A13, OTUD3,
SLC25A36, FICD, B4GALNT3, LPIN1, SLC37A1, ZIC2, DLGAP3, RELA, SLC25A34, CCDC102B, CFAP61, DPYSL3, CLOCK, TBC1D24, MAP3K4, PCLO, TRPT1, TSPAN12, ARPP19, RCOR3, CELSR3, RAB3B, TBC1D3, ZNF567, SNORA26,
MYO15A, RBM25, WDR47, NR1D2, MXD1, ZNF460, CFAP96, CEP83, GARNL3, ALMS1P1, DOT1L, USP2, SETD1A, BSN, MUC6, NOXA1, GUSBP1, GKAP1, PPP1R36, ZDHHC21, C1orf35, GFI1, FAM89B, NAAA, ZFP69B,
SSX2IP, ZNF561, ENDOG, SNORD59B, ZNF275, POLN, MDH1B, GUF1, RASAL1, KHSRP, UCP2, NOP53, MANEAL, VPS29, R3HDM2, ZFPM1, CREBZF, ZNF544, SPATC1L, DCAF16, DYNLT2B, GNL2, GPI, B3GALT6, THAP5,
APP, GRIN1, MIR7-1, MSH6, SPIN4, ABR, PIK3R2, TLCD3B, DONSON, DNAJA1, GOLGA3, NFIA, GET4, PTRH1, TMEM150C, TBC1D1, PHTF2, RAB26, PHKG1, SP6, TMEM225B, OBSCN, ZNF333, KANSL2, ARRDC4,
TRAPPC14, APLN, TMEM170B, NONO, CTDSP2, SIN3B, MAN1C1, SNRPD3, ZBTB39, PDXP, COCH, LINC00926, MCMDC2, PPAN, UHRF2, GGNBP2, THRA, BDP1, AGPAT3, ROCK1, TMC4, DIABLO, TNFRSF19, ANKS3, IQUB,
MIR4800, SVIP, TMEM33, RNF103, STK11, MAFG-AS1, RPIA, BICDL1, ATP6V1B2, LINC01144, BSG, TMEM198, HIPK1, SLC22A23, CDON, SAMD4B, ARRB2, NUDT4, COQ8A, SDHAP3, MBLAC1, PPM1E, WHRN, NR4A1, ANAPC5,
ASCC2, SIPA1L2, JPH4, CFD, POMT2, HMGN2, NUMA1, GPRIN1, SLC39A6, CASC3, CARMIL3, RING1, WDR76, DHX15, TCF19, RPS11, SNURF, ELOA-AS1, SP4, ZNF250, PIH1D1, DMTF1, RPS21, GIGYF1, MED29,
ELAPOR2, C21orf58, ANKRD37, SRRM3, ATXN7L2, ZNF664, SNRPN, IPPK, MECP2, EPB41L4A-AS1, ENKUR, DCTN2, ZBED5, IVNS1ABP, ABHD17A, CCHCR1, INKA2, PHKG2, SLC10A5, GRAMD1A, GAD1, STMP1, PLAA, PRR3, OCRL,
KLHL29, KHNYN, LOC100287015, ATXN2L, MICOS13, LOC100505771, AKAP5, RTN2, SNORD58C, PYCR1, JAM3, KLF6, TMEM151A, AP1G2, TEN1-CDK3, RABIF, PEG10, TMEM59, SNORD35B, MYL5, GLS2, SCAMP1, ATP13A3, PHLPP1, MT-ATP6,
LOC644794, ZNF230, FAM131A, FAM167A, HEATR4, MT-CO2, PRR14, FOXH1, LOC100506071, ZNF184, LUC7L2, SPAG4, ACP4, PDE4C, MCM4, FSD1L, ZNF529, MACROD2, ZNF74, CHRNB2, CACNB3, CBR3-AS1, DDX55, CFAP410, LOC100132731,
ZNF329, SCART1, MYLIP, SNORD35A, EIF1, TCF4, TCP11L2, TRIM37, TTLL9, PEMT, PPP2R5B, MEX3B, BTF3L4, PSMC3IP, ASPNAT, ATP6V0E2-AS1, CRYBB2P1, ZNF581, POLR2I, GRK4, NPTXR, TIPARP-AS1, DNAAF3, ZNF205-AS1, TBCC,
PRMT1, EIF4B, ERICH6, DKC1, CPLX1, HDAC5, VEGFA, MAPK8IP3, KIZ, FBXL16, TKFC, LMTK1, MKRN1, SART3, TFAP4, EVL, SNHG12, BSDC1, SFI1, CPE, AFG3L2, NOTCH4, SYP, SLC35E1, MIR9-3HG,
AVIL, LENG8, CFAP45, HCFC1, NDRG4, ZNF548, TMEM191A, MCF2L2, SPTSSA, ZNF337, RO60, CLPP, LCA5L, DDHD2, MIR1227, BTBD3, LOC338667, RPS16, PLXNB1, SLBP, EBLN3P, THOC1, HERC2P9, ZNF628, TMEM165,
LENG9, ERVK3-1, STX2, ZNF785, UBA52, TNRC6A, MYEF2, TPSG1, LOC100379224, DENR, ADGRV1, GSK3A, CHD5, MST1, ZCCHC7, SRRM1, FOXO4, MORN3, BCDIN3D, ZNF559, UBXN2B, SH3GLB2, GPT2, FGF7P3, MPHOSPH9,
GEMIN8P4, RNF41, FAM133B, PABPC4, DLG2, NDRG1, ANKRD12, MED4, ELAPOR1, RPS6, TIMM44, ATXN7L3B, TMOD1, UCK1, TBC1D15, NAT14, DNAJC27-AS1, INO80C, GTPBP3, ASNS, ZNF607, TSNARE1, VPS54, LUC7L, RALGPS1,
SLC41A3, CCDC183-AS1, ATP6AP1L, AKT2, GTF2A1, NR4A2, SAP18, SMARCC2, TASP1, SEPTIN1, LMBR1L, SLC35E2A, ALKBH4, ILF3-DT, YIPF2, C8orf82, THAP8, ACVR2B-AS1, CDK10, PROSER3, DNM3, ZNF791, HCN3, SNAPC2, TSTD1,
UBE2W, LRRC73, PABIR1, ZNF226, PLPP5, NAIP, TIAM1, ZNF622, LAMP3, ANAPC4, CYB5R1, TAFAZZIN, HPS4, MSMP, CRTC1, EXD2, SMARCD3, FAM167B, TRIM24, DUS1L, BAZ1B, STARD9, RANBP1, SNORD5, FAM76A,
EVI5L, MED16, SCAI, PELI3, PICK1, SMARCA2, TTC39B, APOL4, TAF1D, FOXO3B, DMWD, ZNF565, BCL2, LRRC42, SRSF2, BMS1P20, PDAP1, DYRK1B, RMC1, FBRSL1, ST6GALNAC4, INTS5, RNF103-CHMP3, ZC3H10, FNTA,
AP3D1, DNAJB13, SS18L1, TM7SF2, CDIPTOSP, BRPF1, PGM2L1, ATP8A1, PIPOX, SKOR1, SNORD33, MTCL3, PCNT, FYN, PPM1A, GSTZ1, KLRA1P, TMEM116, TFIP11
